# cytoplasmic stress granule assembly

Organism: Homo sapiens
Source: Gene Ontology annotations
Aspect: biological process
Evidence codes: IBA biological aspect of ancestor; IDA direct assay; IEA electronic annotation; IMP mutant phenotype; ISS sequence or structural similarity; TAS traceable author statement

The aggregation, arrangement and bonding together of proteins and RNA molecules to form a cytoplasmic stress granule.

Genes annotated directly (27):
- YTHDF3 (YTH N6-methyladenosine RNA binding protein F3): involved in, IDA PMID:32451507; IEA
- BICD1 (BICD cargo adaptor 1): involved in, ISS
- DAZAP2 (DAZ associated protein 2): involved in, IMP PMID:17984221
- MAPT (microtubule associated protein tau): involved in, TAS PMID:28386764
- UBAP2L (ubiquitin associated protein 2 like): involved in, IMP PMID:29395067; IBA
- G3BP2 (G3BP stress granule assembly factor 2): involved in, IMP PMID:23279204; IDA PMID:27022092; IDA PMID:32302570; IDA PMID:32302571; 3 more
- RPS23 (ribosomal protein S23): involved in, IMP PMID:28257692
- ATXN2 (ataxin 2): involved in, IMP PMID:17392519; IBA
- C9orf72 (C9orf72-SMCR8 complex subunit): involved in, IMP PMID:27037575
- GRB7 (growth factor receptor bound protein 7): involved in, ISS; IEA
- OGFOD1 (2-oxoglutarate and iron dependent oxygenase domain containing 1): involved in, IMP PMID:24550447
- TIA1 (TIA1 cytotoxic granule associated RNA binding protein): involved in, IDA PMID:8576255
- CSDE1 (cold shock domain containing E1): involved in, IMP PMID:29395067
- G3BP1 (G3BP stress granule assembly factor 1): involved in, IMP (happens during response to sodium arsenite) PMID:20180778; IMP PMID:23163895; IMP PMID:23279204; IDA PMID:27022092; 9 more
- YTHDF1 (YTH N6-methyladenosine RNA binding protein F1): involved in, IDA PMID:32451507; IBA; IEA
- DYNC1H1 (dynein cytoplasmic 1 heavy chain 1): involved in, ISS; IEA
- HECA (HECA ribonucleoprotein granule regulator): involved in, IMP PMID:40153502
- PRRC2C (proline rich coiled-coil 2C): involved in, IMP PMID:29395067; IBA
- YTHDF2 (YTH N6-methyladenosine RNA binding protein F2): involved in, IDA PMID:32451507; IEA
- FMR1 (fragile X messenger ribonucleoprotein 1): involved in, IDA PMID:12417522
- LSM14A (LSM14A mRNA processing body assembly factor): involved in, IBA
- EIF2S1 (eukaryotic translation initiation factor 2 subunit alpha): involved in, ISS (happens during protein phosphorylation; part of cellular response to oxidative stress); IEA
- CIRBP (cold inducible RNA binding protein): involved in, ISS
- DDX3X (DEAD-box helicase 3 X-linked): involved in, IDA PMID:21883093
- ANG (angiogenin): involved in, IDA PMID:20129916; IDA PMID:23047679
- ATXN2L (ataxin 2 like): involved in, IBA
- DDX6 (DEAD-box helicase 6): involved in, IBA

Identifier: GO:0034063
Parent terms: is a membraneless organelle assembly
